# Absent sperm flagella

Organism: Homo sapiens
Source: Human Phenotype Ontology gene annotations

Sperm cells lacking flagella.

Genes with this phenotype in their diseases (35):
- FSIP2 (fibrous sheath interacting protein 2): spermatogenic failure 34 (OMIM:618153, 4/4)
- AK7 (adenylate kinase 7): spermatogenic failure 27 (OMIM:617965, 2/2)
- DNAH2 (dynein axonemal heavy chain 2): spermatogenic failure 45 (OMIM:619094, 4/4)
- DRC1 (dynein regulatory complex subunit 1): spermatogenic failure 80 (OMIM:620222, 2/2)
- DNAH8 (dynein axonemal heavy chain 8): spermatogenic failure 46 (OMIM:619095, 1/1)
- CFAP43 (cilia and flagella associated protein 43): spermatogenic failure 19 (OMIM:617592, 3/3)
- SPEF2 (sperm flagellar and cilia associated 2): spermatogenic failure 43 (OMIM:618751)
- NUP210L (nucleoporin 210 like): spermatogenic failure 97 (OMIM:621057, 1/1)
- CFAP54 (cilia and flagella associated protein 54): primary ciliary dyskinesia 54 (OMIM:621125, 1/1); spermatogenic failure 98 (OMIM:621124, 2/2)
- DNAH1 (dynein axonemal heavy chain 1): spermatogenic failure 18 (OMIM:617576, 7/7)
- DNHD1 (dynein heavy chain domain 1): spermatogenic failure 65 (OMIM:619712, 6/6)
- CFAP91 (cilia and flagella associated protein 91): spermatogenic failure 51 (OMIM:619177, 6/6)
- WDR19 (WD repeat domain 19): spermatogenic failure 72 (OMIM:619867, 1/1)
- CFAP57 (cilia and flagella associated protein 57): spermatogenic failure 95 (OMIM:620917, 1/2)
- STK33 (serine/threonine kinase 33): spermatogenic failure 93 (OMIM:620849, 3/3)
- QRICH2 (glutamine rich 2): spermatogenic failure 35 (OMIM:618341, 2/2)
- DZIP1 (DAZ interacting zinc finger protein 1): spermatogenic failure 47 (OMIM:619102, 2/2)
- CCDC34 (coiled-coil domain containing 34): spermatogenic failure 76 (OMIM:620084, 1/2)
- CFAP47 (cilia and flagella associated protein 47): spermatogenic failure, X-linked, 3 (OMIM:301059, 4/4)
- DNAH10 (dynein axonemal heavy chain 10): spermatogenic failure 56 (OMIM:619515, 4/5)
- CFAP61 (cilia and flagella associated protein 61): spermatogenic failure 84 (OMIM:620409, 9/9)
- CFAP44 (cilia and flagella associated protein 44): spermatogenic failure 20 (OMIM:617593, 1/1)
- CFAP65 (cilia and flagella associated protein 65): spermatogenic failure 40 (OMIM:618664)
- CFAP251 (cilia and flagella associated protein 251): spermatogenic failure 33 (OMIM:618152, 6/6)
- CCDC146 (coiled-coil domain containing 146): spermatogenic failure 94 (OMIM:620850, 2/2)
- CFAP206 (cilia and flagella associated protein 206): spermatogenic failure 102 (OMIM:621387, 1/1)
- CFAP58 (cilia and flagella associated protein 58): spermatogenic failure 49 (OMIM:619144, 5/5)
- TTC29 (tetratricopeptide repeat domain 29): spermatogenic failure 42 (OMIM:618745)
- ARMC2 (armadillo repeat containing 2): spermatogenic failure 38 (OMIM:618433)
- DNAH17 (dynein axonemal heavy chain 17): spermatogenic failure 39 (OMIM:618643)
- DNAH12 (dynein axonemal heavy chain 12): spermatogenic failure 100 (OMIM:621209, 7/8)
- AKAP3 (A-kinase anchoring protein 3): spermatogenic failure 82 (OMIM:620353, 2/2)
- BRWD1 (bromodomain and WD repeat domain containing 1): ciliary dyskinesia, primary, 51 (OMIM:620438, 3/3)
- AK9 (adenylate kinase 9): spermatogenic failure 89 (OMIM:620705, 1/5)
- SSX1 (SSX family member 1): spermatogenic failure, X-linked, 5 (OMIM:301099, 3/5)

Genes in whose patients this phenotype was looked for and not seen (1):
- LRRC23 (leucine rich repeat containing 23): spermatogenic failure 92 (OMIM:620848, 0/1)

Identifier: HP:0032558
Parent terms: is a Abnormal sperm tail morphology
